Cholesterol Biosynthesis WP132
Saccharomyces cerevisiae, YeastEnrichr library WikiPathways 2018

Set type: genes taking part in a curated pathway

Genes (13):
ERG11 ERG1 IDI1 ERG12 ERG20 ERG9 HMG1 ERG13 MVD1 ERG3 ERG26 ERG25 ERG7
